# Segawa Syndrome

Organism: Rattus norvegicus
Source: PathWhiz, Enrichment Map gene sets
Note: members projected from human orthologs

Genes (8):
Gch1 Gchfr Dhfr Spr Akr1b1 Qdpr Cbr1 Pts

Identifier: PW000466
